Gene list: PMC6547541-13059 2019 1713 MOESM2 ESM.xlsx-PageRank DN-Unnamed 55
Species: Homo sapiens
Database: Enrichr library Rummagene signatures
Study: PMC6547541
Set type: gene sets mined from supplementary tables of open-access papers
Resource: https://rummagene.com/

Labelled down (95):
FBXW11, FGF10, FZD5, HNRNPR, HSF1, LEPR, LGR4, MAP2K3, MAP3K5, MAVS, MECP2, MEGF8, MET, MNX1, MRTFB, MTA1, MYBBP1A, MYBL2, NCOA2, NFIA, NFKB2, NFYC, NKX6-1, NME1-NME2, NME2,
NME2P1, NOP2, NOS1, NPAS2, NPNT, NR2F6, NR5A2, PATZ1, PAWR, PINK1, PLA2G1B, POLR2H, PRKD2, PROX1, PTK2B, PTPN22, RB1CC1, RBM14, RBM14-RBM4, RBM39, RBPJ, RBX1, RLIM, RNF40, RPS2,
RTF1, SALL2, SATB1, SCYL1, SETD7, SF3B4, SFPQ, SMARCA2, SMARCB1, SMARCD1, SMARCD3, SMG5, SMO, SMYD3, SNRPA, SORBS3, SPRED2, SRPK1, SSB, STAT1, STRAP, SUPT5H, TADA3, TAF8, TARBP2,
TCF3, TCF7L1, TEAD4, TFE3, TFPT, TOP1, TRAF7, TRIB2, TRIM11, TRIM24, TRIM38, TRIM8, WWC1, XRCC6, YAP1, ZBTB16, ZBTB22, ZFHX3, ZFP36, ZNF775
